# estradiol biosynthesis II

Organism: Homo sapiens
Source: HumanCyc, ConsensusPathDB

Genes (2):
- CYP19A1 (cytochrome P450 family 19 subfamily A member 1)
- CYP2A6 (cytochrome P450 family 2 subfamily A member 6)
